Organism: Homo sapiens
Source: ChEA3 tissue library, fibroblast
Content: genes co-expressed with the factor in samples of this tissue

Co-expressed genes (300):
RP11-88H1.1, RP11-144C15.2, SMIM43, AC079305.5, RP11-741G21.1, TXNP2, TRIM2, ALKBH3, OR7E55P, RRP9, RP11-267N12.2, KRT18P3, BTF3P8, KRT18P10, KRT18P37, RPL17P11, RPS23P9, CATSPER2, NBPF26, FAIM, PHETA2, IFT43, SLU7, GTF2IP7, TXNL4B,
IKBKE, THAP2, COX6A1P3, NEIL2, DEFB122, NRG3, GART, TMEM208, RPL21P65, ZNF502, RBFA, COX6B1P4, ZDHHC21, WDR45, TMEM219, RP11-422P24.9, RP11-546B8.3, DPH7, APOBEC4, DXO, CLPX, GJD4, PBOV1, RP11-536C10.12, CENPS-CORT,
RP11-36C20.1, RP11-709A23.2, AC004383.3, AC012501.3, SLC22A15, IDE, TMCO1, RP11-687F6.4, RP11-388M20.7, KRT18P55, GCSAML, RP11-325E5.4, MRPL15, OR7E38P, C12orf71, PATE2, RP11-270L13.1, ANKDD1A, PMCHL1, CTC-498M16.3, MYL12B, QDPR, TACO1, CCDC28A, CIAO2B,
TMEM239, RPL34P34, PSMG1, AC010412.1, AC022405.1, MRPL54, AP001052.1, SERPINB6, AC005336.5, MCU, EIF4BP6, FAM153A, ALKBH4, ANKRD39, NDUFV2P1, FUCA2, AC016142.1, AC104981.1, AL133335.1, RP11-108M12.2, ILDR1, RP11-67P15.1, SLIRP-OT1, NDUFAB1, ZP2,
TMEM230, LRRC7, RP13-582O9.6, UNC50, PLA2G2D, DAD1, BANF1, GLRX, UBXN2B, RP1-91J24.1, DECR1, RP11-428G5.7, CH17-472G23.2, AC068724.1, RPL30P11, PLPP5, MRPL36, PSMB1, PDZD11, NDUFV2, ATP5ME, MYBPC3, UXT, RRP36, BOLA2P1,
AC006386.1, AC012005.1, RPL21P134, CTD-2192J16.20, EEIG1, DPY30, SF3B6, VDAC2, UBA7, EID2B, OST4, MICU3, RP11-339A7.1, ZNF486, AC007906.1, NDUFB11, CCL15, TFIP11, TMBIM4, MTIF3, ATRAID, PPP1R11, DMAC2, OR7E66P, RP11-217O12.1,
RP11-181C21.4, TMEM35B, BIN3, MPV17, CENPBD1P, SQOR, LY6G5C, PPIB, DYNLL1, ITPA, KRT18P41, NDUFS4, PFDN5, ARPC3, MDP1, ETHE1, SUGT1P3, TMEM179B, LAMTOR2, RP11-38C17.1, MRPL43, ADH7, RAB32, PSG10P, ERICH5,
ENKD1, MROH7-TTC4, NAA38, RP11-572P18.1, WDR83OS, SRI, PSMA1, AL596220.1, UPK3BL1, PIR, EIF3EP2, PSMB3, VKORC1, WASHC3, ZFAND2A, NDUFA11, MRPS12, RPS12P2, IFTAP, RNASEK, TMUB2, MCTS1, RPL3P9, SDF2, NDE1P2,
IFT172, TMEM14C, LAMTOR1, ATP6V1G1P4, RPL35AP26, VPS28, TEN1, TRPV3, RPL7AP30, PFDN1, SKIC8, DYNLT1, KRTCAP2, DGUOK, OR10V3P, FXN, SLC67A1, GABARAPL2, CTD-2561J22.3, NDUFC1, MEAF6P1, NDUFA13, YIF1A, NFXL1, RPL9P18,
MGST1, S100A11, PSMB5, PEF1, SSR4, KRT18P45, C1orf56, MATN3, EMC4, PARK7, REXO2, CYSTM1, COMMD3, LSM10, LRRC75A, UQCRBP1, NDUFB9, ATP5PF, PRDX5, PRDX1, TMEM126A, RP11-502F1.2, GSTP1, BDH2, PRAM1,
TMEM128, EMC6, MRPL33, NAA20, SFT2D1, RARS2, AC055733.1, EIF3D, NDUFB10, COX7A1, IFNGR2, TOMM6, BLVRB, RPL23AP24, AL137860.1, STT3A, SMIM26, MRPS28, TIMMDC1, NDUFB7, AP5S1, NDUFB4, ZNF354A, KRT18P11, CYP4V2,
AL022067.1, MED10, NEDD8, ESD, PSMD13, EDARADD, S100A10, TAF9, RBM22, PPP2R5C, DNPH1, ZNF771, COX4I1, COX6A1, AP000361.2, HIGD2A, ROMO1, HACD1, DPH5, PSMG2, SDHB, IFT88, MRPS24, ZFAND6, APOBEC3C

Transcription factor: ZNF32 (zinc finger protein 32)
